miR-744-5p
Homo sapiens, TargetScan Human 7.2

Method: predicted from conserved seed matches in 3' UTRs; 8mer sites are usually the strongest, then 7mer-m8 and 7mer-A1

Predicted targets whose best site is 7mer-a1 (1):
- UBE2L3 (ubiquitin conjugating enzyme E2 L3)

Predicted targets whose best site is 7mer-m8 (39):
PHLDB3, PCDHB16, PAX2, SZT2, AC026202.3, KCNAB3, FADS3, FDX2, TGFB1, PHB2, CD248, VPS37D, UNC13A, AP003680.1, PSENEN, PPP5C, NPAS4, PLEKHG5, SOX12, TMEM253, LRP3, PCYT2, CYP4F22, HIF1A, JUNB,
HPSE2, SCRT1, SEC14L2, NRGN, CYTH2, GRIN2D, CISD3, ENSG00000270466, SLC5A10, TLCD3B, NFIX, AP5S1, CSMD2, ST20-AS1

Predicted targets whose best site is 8mer (8):
- BIN1 (bridging integrator 1)
- DBNL (drebrin like)
- EGR3 (early growth response 3)
- HECTD3 (HECT domain E3 ubiquitin protein ligase 3)
- SH3BGRL3 (SH3 domain binding glutamate rich protein like 3)
- SPTBN4 (spectrin beta, non-erythrocytic 4)
- SUV39H1 (SUV39H1 histone lysine methyltransferase)
- ZNF385A (zinc finger protein 385A)
